neuroligin clustering involved in postsynaptic membrane assembly
Rattus norvegicus, Gene Ontology annotations

The receptor clustering process involved in assembly of the postsynaptic membrane in which neuroligins are localized to distinct domains in the cell membrane. Neuroligins are neuronal cell surface proteins on the postsynaptic membrane that mediate synapse formation between neurons.

Identifier: GO:0097118
Synonyms: postsynaptic neuroligin clustering
Parent terms: is a receptor clustering; part of postsynaptic membrane assembly
Aspect: biological process
Evidence codes: ISO sequence orthology; ISS sequence or structural similarity

Genes annotated directly (4):
- Nrxn1 (neurexin 1): involved in, ISS; ISO
- Magi2 (membrane associated guanylate kinase, WW and PDZ domain containing 2): involved in, ISO
- Cdh2 (cadherin 2): involved in, ISO
- Nrxn2 (neurexin 2): involved in, ISS; ISO
